Organism: Homo sapiens
Source: Human Phenotype Ontology gene annotations

Genes with this phenotype in their diseases (6):
- NR0B1 (nuclear receptor subfamily 0 group B member 1): X-linked adrenal hypoplasia congenita (ORPHA:95702, frequent)
- AIP (AHR interacting HSP90 co-chaperone): Acromegaly (ORPHA:963, occasional)
- GPR101 (G protein-coupled receptor 101): Acromegaly (ORPHA:963, occasional)
- BMP6 (bone morphogenetic protein 6): Symptomatic form of HFE-related hemochromatosis (ORPHA:465508, occasional)
- TRANK1 (tetratricopeptide repeat and ankyrin repeat containing 1): Kleine-Levin syndrome (ORPHA:33543, occasional)
- HFE (homeostatic iron regulator): Symptomatic form of HFE-related hemochromatosis (ORPHA:465508, occasional)

Further genes annotated to more specific terms (5):
CDH23 CDKN2B MEN1 CDKN1B FSHB

Phenotype: Decreased libido
Decreased sexual desire.
Identifier: HP:0046504
Parent terms: is a Abnormal libido
Child terms with annotated genes: Decreased female libido (4); Decreased male libido (3)
